Organism: Caenorhabditis elegans
Source: WormEnrichr library Phenotypes WormBase 2018
Set type: genes associated with a phenotype

Genes (41):
- E02H1.1 (putative dimethyladenosine transferase)
- del-1 (Amiloride-sensitive sodium channel subunit alpha;Degenerin del-1)
- apb-1 (AP complex subunit beta)
- gon-2 (LSDAT_euk domain-containing protein;Transient receptor potential channel)
- cat-4 (GTP cyclohydrolase 1)
- tom-1 (Lethal giant larvae homologue 2 domain-containing protein;V-SNARE coiled-coil homology domain-containing protein)
- T01B6.1 (uncharacterized protein)
- unc-9 (Innexin;Innexin unc-9)
- trp-2 (Transient receptor ion channel domain-containing protein)
- egl-44 (TEA domain-containing protein;Transcription enhancer factor-like protein egl-44)
- gpa-14 (Guanine nucleotide-binding protein alpha-14 subunit)
- snf-2 (Transporter)
- C02D4.9 (ncRNA)
- M01A10.7 (ncRNA)
- gpa-17 (G Protein, Alpha subunit)
- W07E11.1 (glutamate synthase (NADH))
- ser-1 (G-protein coupled receptors family 1 profile domain-containing protein)
- egl-36 (Potassium voltage-gated channel protein egl-36)
- ser-2 (G-protein coupled receptors family 1 profile domain-containing protein;Tyramine receptor Ser-2)
- ser-5 (G-protein coupled receptors family 1 profile domain-containing protein)
- flp-19 (WANQVRF-amide)
- flp-3 (TPLGTMRF-amide)
- odr-3 (Guanine nucleotide-binding protein alpha-17 subunit)
- nlp-8 (SFDRMGGTEFGLM)
- flp-11 (SPLDEEDFAPESPLQ-amide)
- octr-1 (G-protein coupled receptors family 1 profile domain-containing protein)
- ZK1010.t1 (tRNA-Ser)
- uaf-1 (Splicing factor U2AF 65 kDa subunit)
- nlp-18 (Neuropeptide-Like Protein)
- ins-31 (INSulin related)
- unc-7 (Innexin;Innexin unc-7)
- 21ur-14233 (ncRNA)
- lev-8 (AcetylCholine Receptor)
- nlp-2 (Neuropeptide-Like Protein)
- unc-105 (Degenerin-like protein unc-105)
- acd-2 (DEgenerin Like)
- gpa-4 (Guanine nucleotide-binding protein alpha-4 subunit)
- flp-16 (GQTFVRF-amide)
- snf-7 (Transporter)
- T19A6.1 (PQ-loop repeat-containing protein 1)
- gpa-7 (Guanine nucleotide-binding protein alpha-7 subunit)

Gene set: frequency of body bends increased WBPhenotype:0002348
